spermatogenic failure 53
Homo sapiens, Rat Genome Database disease ontology annotations

A spermatogenic failure characterized by infertility resulting from absence of oocyte activation and ultrastructural abnormalities of the sperm head that has material basis in homozygous or compound heterozygous mutation in the ACTL9 gene on chromosome 19p13.2.

Identifier: DOID:0112279
Synonyms: SPGF53
Parent terms: is a autosomal recessive disease; is a spermatogenic failure
Evidence codes: IAGP association of genotype and phenotype

Genes annotated directly (1):
- ACTL9 (actin like 9): IAGP from ClinVar; IAGP from OMIM; IAGP from ClinVar PMID:25741868
